Phenotype: increased pre-mRNA level
Species: Schizosaccharomyces pombe
Database: PomBase single-locus phenotype annotations
Description: A cell phenotype observed in the vegetative growth phase of the life cycle in which the amount of any unspliced or incompletely spliced mRNA precursor measured in a cell is higher than normal.
Identifier: FYPO:0001908
Synonyms: increased pre-mRNA level during vegetative growth; increased pre-mRNA transcript level
Parent terms: is a increased RNA level during vegetative growth
Child terms with annotated genes: increased mitochondrial pre-mRNA level (4)

Genes whose perturbation gives this phenotype (90):
- saf5 (protein saf5): saf5delta (deletion, quantitative PCR) PMID:25274039
- nur1 (protein nur1): nur1delta (deletion, quantitative PCR) PMID:27172183
- med20 (mediator complex subunit Med20): med20delta (deletion, quantitative PCR) PMID:27172183
- clg1 (cyclin Clg1): clg1delta (deletion, quantitative PCR) PMID:27172183
- prp10 (U2 snRNP-associated protein SF3B1): prp10-1 (amino_acid_mutation, Not assayed or wild type, gel electrophoresis) PMID:11350031
- ppn1 (cleavage and polyadenylation specificity factor complex-associated protein): ppn1delta (deletion, transcript expression level) PMID:27172183; ppn1delta (deletion, quantitative PCR) PMID:27172183
- dre4 (splicing-associated factor Dre4): dre4delta (deletion, gel electrophoresis) PMID:21386897
- rnh201 (ribonuclease H2 complex subunit Rnh201): rnh201delta (deletion, quantitative PCR) PMID:27172183
- imp1 (importin alpha family nuclear import signal receptor adaptor Imp1): imp1delta (deletion, quantitative PCR) PMID:27172183
- snu4 (ncRNA): prp13-1 (nucleotide_mutation, Not assayed or wild type, gel electrophoresis) PMID:20018856
- saf2 (splicing-associated factor Saf2): saf2delta (deletion, gel electrophoresis) PMID:21386897
- est1 (telomerase regulator Est1): est1delta (deletion, quantitative PCR) PMID:27172183
- but1 (thioredoxin family protein But1): but1delta (deletion, quantitative PCR) PMID:27172183
- cid14 (TRAMP complex poly(A) polymerase subunit Cid14): cid14delta (deletion, gel electrophoresis) PMID:26670050
- ifh1 (TOR signaling pathway transcriptional corepressor Ifh1): crf1delta (deletion, quantitative PCR) PMID:27172183
- saf1 (splicing-associated factor Saf1): saf1delta (deletion, quantitative PCR) PMID:25274039
- pht1 (histone H2A.Z-like protein Pht1): pht1delta (deletion, quantitative PCR) PMID:27172183
- trm82 (tRNA (guanine-N7-)-methyltransferase subunit Trm82): trm82delta (deletion, quantitative PCR) PMID:27172183
- ssu72 (RNA polymerase II CTD phosphatase Ssu72): ssu72delta (deletion, transcript expression level) PMID:27172183; ssu72delta (deletion, quantitative PCR) PMID:27172183
- sdj1 (glyoxylase III Sdj1): sdj1delta (deletion, quantitative PCR) PMID:27172183
- slu7 (splicing factor Slu7): slu7-2 (amino_acid_mutation, Knockdown, gel electrophoresis) PMID:23754748
- snu66 (U4/U5/U6 small nuclear ribonucleoprotein complex subunit Snu66): snu66delta (deletion, gel electrophoresis) PMID:15620657
- pim1 (RCC1 family Ran GEF): ptr2-1 (unknown, Not assayed or wild type, transcript expression level) PMID:9168469
- ubr1 (N-end-recognizing protein, UBR ubiquitin-protein ligase E3 Ubr1): ubr1delta (deletion, quantitative PCR) PMID:27172183
- nab2 (poly(A)-binding protein Nab2): nab2+ (wild_type, Overexpression, transcript expression level) PMID:24081329
- rrp6 (exosome 3'-5' exoribonuclease subunit Rrp6): rrp6delta (deletion, transcript expression level) PMID:26670050; rrp6delta (deletion, transcript expression level) PMID:21981922; rrp6delta (deletion, transcript expression level) PMID:24210919; 1 more
- ash2 (Set1C complex and Lid2 complex subunit Ash2-trithorax family): ash2delta (deletion, quantitative PCR) PMID:27172183
- mtl1 (exosome RNA helicase subunit Mtl1): mtl1-1 (amino_acid_mutation, Not assayed or wild type, transcript expression level) PMID:24210919
- cwf18 (protein Cwf18): cwf18delta (deletion, quantitative PCR) PMID:27172183
- lem2 (LEM domain nuclear inner membrane protein Heh1/Lem2): lem2delta (deletion, quantitative PCR) PMID:27172183
- rpl2102 (60S ribosomal protein eL21): rpl2102delta (deletion, quantitative PCR) PMID:27172183
- ies2 (Ino80 complex subunit Ies2): ies2delta (deletion, quantitative PCR) PMID:27172183
- toc1 (Tor complex Tor2-interacting protein 1): toc1delta (deletion, quantitative PCR) PMID:27172183
- gpl1 (Gpl1-Gih35-Wdr83 complex RNA-binding subunit): gpl1delta (deletion, transcript expression level) PMID:27172183; gpl1delta (deletion, quantitative PCR) PMID:27172183
- nup37 (nucleoporin): nup37delta (deletion, quantitative PCR) PMID:27172183
- hrd3 (HRD ubiquitin ligase complex subunit): hrd3delta (deletion, quantitative PCR) PMID:27172183
- lsg1 (Lsk1 complex gamma subunit lsg1): lsg1delta (deletion, quantitative PCR) PMID:27172183
- rpl4301 (60S ribosomal protein eL43): rpl4301delta (deletion, quantitative PCR) PMID:27172183
- swi3 (replication fork protection complex subunit Swi3): swi3delta (deletion, quantitative PCR) PMID:27172183
- mpn1 (3'-5'-RNA exonuclease Mpn1): mpn1delta (deletion, transcript expression level) PMID:23022480; mpn1-MUT (amino_acid_mutation, Overexpression, transcript expression level) PMID:23022480
- vps71 (Swr1 complex histone chaperone module subunit Vps71): vps71delta (deletion, quantitative PCR) PMID:27172183
- png2 (chromatin modification family protein Png2): png2delta (deletion, quantitative PCR) PMID:27172183
- snp27 (U4/U5/U6 small nuclear ribonucleoprotein complex subunit): snp27delta (deletion, transcript expression level) PMID:27172183
- rad51 (RecA family recombinase RAD51): rad51delta (deletion, quantitative PCR) PMID:27172183
- rtt109 (histone lysine acetyltransferase Rtt109): rtt109delta (deletion, quantitative PCR) PMID:27172183
- nxt3 (ubiquitin protease cofactor Nxt3): nxt3delta (deletion, quantitative PCR) PMID:27172183
- mug42 (protein mug42): mug42delta (deletion, quantitative PCR) PMID:27172183
- cnt5 (centaurin Cnt5): cnt5delta (deletion, quantitative PCR) PMID:27172183
- ski2 (Ski complex RNA helicase Ski2): ski2delta (deletion, quantitative PCR) PMID:27172183
- uri1 (prefoldin-like protein): uri1delta (deletion, quantitative PCR) PMID:27172183
- pwi1 (splicing coactivator Pwi1): pwi1delta (deletion, transcript expression level) PMID:27172183; pwi1delta (deletion, quantitative PCR) PMID:27172183
- swc2 (Swr1 complex histone chaperone module subunit Swc2): swc2delta (deletion, quantitative PCR) PMID:27172183
- cdc28 (ATP-dependent RNA helicase Cdc28): prp8-1 (unknown, Not assayed or wild type, gel electrophoresis) PMID:11350031
- bfr1 (plasma membrane brefeldin A efflux transporter Bfr1): bfr1delta (deletion, quantitative PCR) PMID:27172183
- rpb9 (DNA-directed RNA polymerase II core subunit Rpb9): rpb9delta (deletion, quantitative PCR) PMID:27172183
- pof4 (putative elongin-A Pof4): pof4delta (deletion, quantitative PCR) PMID:27172183
- hub1 (ubiquitin-like protein modifier Hub1): hub1-4 (nucleotide_mutation, Not assayed or wild type, gel electrophoresis) PMID:15620657
- ogm4 (ER membrane O-mannosyltransferase Ogm4): ogm4delta (deletion, quantitative PCR) PMID:27172183
- prp1 (U4/U6-U5 snRNP complex subunit Prp1): prp1- (unknown, Not assayed or wild type, Electrophoretic mobility shift assay data) PMID:2721492; prp1-4 (amino_acid_mutation, Not assayed or wild type, transcript expression level) PMID:9286671; prp1-4 (amino_acid_mutation, Not assayed or wild type, gel electrophoresis) PMID:11350031; 1 more
- saf3 (splicing-associated factor Saf3): saf3delta (deletion, gel electrophoresis) PMID:21386897
- prp2 (U2 small nuclear RNA auxiliary factor small subunit, U2AF-59): mis11-453 (amino_acid_mutation, Not assayed or wild type, gel electrophoresis) PMID:11350031; mis11-453 (amino_acid_mutation, Not assayed or wild type, gel electrophoresis) PMID:10923022; prp2-2 (amino_acid_mutation, Not assayed or wild type, gel electrophoresis) PMID:11350031; 10 more
- rpl3002 (60S ribosomal protein eL30): rpl3002-Rbz (fusion_or_chimera, Not assayed or wild type, transcript expression level) PMID:21981922
- smn1 (SMN complex subunit Smn1/Gem1): tdSMN (fusion_or_chimera, Not assayed or wild type, gel electrophoresis) PMID:20400941
- prp31 (U4/U6-U5 snRNP complex subunit Prp31): prp31-E1 (unknown, Not assayed or wild type, gel electrophoresis) PMID:10871341
- trs130 (TRAPP complex subunit Trs130): trs130delta (deletion, quantitative PCR) PMID:27172183
- smd3 (Sm snRNP core protein Smd3): smd3delta (deletion, transcript expression level) PMID:27172183; smd3delta (deletion, quantitative PCR) PMID:27172183; smd3delta (deletion, quantitative PCR) PMID:25274039
- hri2 (eIF2 alpha kinase Hri2): hri2delta (deletion, quantitative PCR) PMID:27172183
- prp4 (serine/threonine protein kinase Prp4): prp4-73 (amino_acid_mutation, Not assayed or wild type, gel electrophoresis) PMID:9421507; prp4-73 (amino_acid_mutation, Not assayed or wild type, gel electrophoresis) PMID:11252721; prp4-73 (amino_acid_mutation, Not assayed or wild type, gel electrophoresis) PMID:10545451; 1 more
- cwf19 (protein Cwf19): cwf19delta (deletion, quantitative PCR) PMID:27172183
- sde2 (splicing regulator Sde2): sde2delta (deletion, quantitative PCR) PMID:25274039
- SPOM_SPAC18G6.13 (uncharacterized protein): eas1delta (deletion, transcript expression level) PMID:27172183; eas1delta (deletion, quantitative PCR) PMID:27172183
- dis3 (3'-5' exoribonuclease subunit Dis3): dis3-54 (amino_acid_mutation, Not assayed or wild type, gel electrophoresis) PMID:26670050; dis3-54 (amino_acid_mutation, Not assayed or wild type, transcript expression level) PMID:21981922
- prp12 (U2 snRNP-associated protein): prp12-1 (nucleotide_mutation, Not assayed or wild type, gel electrophoresis) PMID:11350031
- pab2 (poly(A)-binding protein Pab2): pab2delta (deletion, transcript expression level) PMID:21981922; pab2::ura4+ (disruption, Null, transcript expression level) PMID:24081329; pab2-F75R (amino_acid_mutation, Not assayed or wild type, transcript expression level) PMID:21981922; 1 more
- atg13 (autophagy-associated protein kinase regulatory subunit Atg13): atg13delta (deletion, quantitative PCR) PMID:27172183
- ctr1 (protein ctr1): ctr1delta (deletion, transcript expression level) PMID:27172183; ctr1delta (deletion, quantitative PCR) PMID:27172183
- srp1 (pre-mRNA-splicing factor srp1): srp1-RBD (partial_amino_acid_deletion, Overexpression, gel electrophoresis) PMID:9421507
- aar2 (U5 snRNP-associated protein Aar2): aar2delta (deletion, transcript expression level) PMID:27172183
- prp11 (ATP-dependent RNA helicase Prp11): prp11-1 (unknown, Not assayed or wild type, gel electrophoresis) PMID:11350031
- ftm6 (transmembrane helix domain-containing protein): ftm6delta (deletion, quantitative PCR) PMID:27172183
- wdr83 (WD repeat-containing protein): wdr83delta (deletion, quantitative PCR) PMID:27172183
- pds5 (sister chromatid cohesion factor Pds5): pds5delta (deletion, quantitative PCR) PMID:27172183
- nup155 (nucleoporin, WD repeat Nup155): nup155delta (deletion, quantitative PCR) PMID:27172183
- yaf9 (NuA4 and Swr1 complex YEATS family subunit Yaf9): yaf9delta (deletion, quantitative PCR) PMID:27172183
- uaf2 (U2 auxiliary factor small subunit Uaf2): uaf2+ (wild_type, Knockdown, gel electrophoresis) PMID:15121844; uaf2-Y108A,F111A (amino_acid_mutation, Not assayed or wild type, gel electrophoresis) PMID:15548596
- sdu1 (PPPDE peptidase family protein): sdu1delta (deletion, quantitative PCR) PMID:27172183
- cay1 (cactin): cay1delta (deletion, quantitative PCR) PMID:27172183
- red1 (protein Red1): red1delta (deletion, quantitative PCR) PMID:27172183; red1delta (deletion, transcript expression level) PMID:24210919
- prp3 (U4/U5/U6 small nuclear ribonucleoprotein complex subunit Prp3): prp3- (unknown, Not assayed or wild type, Electrophoretic mobility shift assay data) PMID:2721492
- spf31 (DNAJ protein Spf31): spf31delta (deletion, quantitative PCR) PMID:27172183

Further genes annotated to more specific terms (4):
- mss116 (ATP-dependent RNA helicase Mss116)
- trz2 (3'-tRNA-processing endonuclease Trz2)
- mtf2 (translation protein)
- mrh5 (RNA helicase)
